Disease: Abnormalities, Drug-Induced
Species: Homo sapiens
Database: Comparative Toxicogenomics Database
Identifier: MESH:D000014

Marker or mechanism genes (5):
- AHR2: PMID 27576004
- CRBN (cereblon): PMID 27751757
- EPHX1 (epoxide hydrolase 1): PMID 2336087
- RHOA (ras homolog family member A): PMID 25783350
- WNT11 (Wnt family member 11): PMID 25783350

Therapeutic target genes (1):
- CAT (catalase): PMID 21252394, 26074427
